ZNF24 (zinc finger protein 24)
Homo sapiens, ChEA3 tissue library, breast

Content: genes co-expressed with the factor in samples of this tissue

Co-expressed genes (300):
ZBTB41 STAM2 PGGT1B SP3 SPOPL MIER3 ZNF680 MATR3 PPM1A PDIK1L ZNF322 ZNF148 AFTPH PRKAR1A ZMYND11 ZC3H11A MIB1 ZFP62 DMXL1 RPRD1A PLEKHF2 HECTD1 SF3B1 RBAK KIAA0232
FEM1B ZBTB6 LRBA PPP6R3 PCMTD2 MARCHF7 RBM12B CRNKL1 ZNF254 TOP2B EXOC6 CREB1 DHX40 ZNF510 CCNT2 CGGBP1 BCLAF1 ARL5A ZNF12 ARHGAP12 CAND1 ZBED6 ZNF92 MED13 BRWD1
MBTD1 DNAJB14 ARID2 SCAF8 ERCC6L2 SP1 CPSF6 ZMYM2 DCP2 TRAPPC8 ATG2B ZNF140 CHD6 SNX4 RALGAPA1 CMTR2 ZNF138 RO60 FNIP1 SCAMP1 DICER1 ARPP19 FAM199X NRIP1 RLIM
ZBTB1 SMIM14 SETX ARFIP1 DDX6 MAP3K2 AGGF1 PPP4R2 AP1AR PANK3 TRIQK ETNK1 INPP4B RANBP2 CCNT1 ZFYVE16 ZNF84 UBR3 ZNF484 TBK1 ERI2 DENND4C ATAD2B DPY19L4 CPNE3
KMT5B SUCO ZNF627 IMPACT EPB41L5 MAP4K3 NUDT12 HAPSTR1 EIF4B ZBTB33 CLTC CCDC117 SOCS4 DPP8 PRELID3B CDYL2 NEBL ZBTB10 ZNF260 ELMOD2 ASB7 C3orf38 LMBRD2 PDS5A GPBP1
INTS2 NBN STAG1 WAPL PTBP3 ARFGEF2 MAP3K1 ZNF252P ATF2 TSPYL1 STRBP ATP6V1A SCYL2 VCPIP1 HACD3 PHF3 ZFX TAF9B TLK2 ZBTB26 RNF13 HELZ CERS6 LYSMD3 SMARCA5
KLHL28 KDM5B RBM39 ZNF518A ZNF33A STX17 ZNF572 OXR1 SEC22B DLG3 TADA1 SENP6 LARP4 FUBP1 APPBP2 SLC30A9 RC3H2 GPHRB CREBZF SPICE1 RAB22A SNX13 SS18 BMI1 ZDHHC20
MRFAP1L1 PPP1R15B BAG5 HLTF SIX4 DMXL2 RNF169 RRN3 ZNF146 EPS15 SMAD5 ZNF664 COIL CSNK1A1 MTX3 CEP350 ARL5B TXNDC16 DCUN1D1 GAPVD1 GNA13 ZNF654 WDR5B DYRK1A CSDE1
POLI TRUB1 TRAPPC6B ZNF845 DCUN1D4 HEATR5B GFRA1 STXBP3 RBM27 ATP8B1 AP1G1 ZNF443 SLC25A36 EDEM3 LTN1 GABPA ZDHHC21 TENT2 ERBIN ATMIN ZZZ3 ANKRD18EP AQR SIKE1 ZNF217
MON2 SRSF1 MOB1A SLC38A1 RPS6KB1 GTF2IP4 GPD2 IDE ALMS1 KLHL12 UBXN2B MYEF2 ATP6V1G1 CLOCK DNAJC13 LRRC37A16P ZNF451 BIRC6 ARB2A PLCG2 SMG8 ERBB4 SLC39A9 ECPAS SYNJ2BP
TRPS1 ZFP1 ZNF33B WWP1 MTMR4 KLHL11 DYRK2 NUCKS1 HMGN1 DCPH1 RALGPS2 CADPS2 VMP1 TOGARAM1 B3GALNT1 ZBTB14 GPR160 MGA VIRMA ZMYM4 HNRNPH2 MREG SLC25A24 ARMCX5 ST8SIA6
ANKRD50 VPS45 RAB27B ZNF107 WDFY3 RAB30 SPIN1 OSBPL8 TMED8 SBNO1 SLC44A1 ATXN7L3B GPBP1L1 MGAT4A TRPM7 HOOK1 VEZF1 ACBD5 ZNF75D ATR COG3 CCDC121 LMBR1 PTPN4 PRPF39
